# hoxb7

Organism: Homo sapiens
Source: Harmonizome dataset GeneRIF Biological Term Annotations
Set type: biological term
Association: gene-biological term associations from literature-supported statements describing functions of genes
Measurement: association by literature curation

homeobox B7. This gene is a member of the Antp homeobox family and encodes a protein with a homeobox DNA-binding domain. It is included in a cluster of homeobox B genes located on chromosome 17. The encoded nuclear protein functions as a sequence-specific transcription factor that is involved in cell proliferation and differentiation. Increased expression of this gene is associated with some cases of melanoma and ovarian carcinoma. [provided by RefSeq, Jul 2008] (NCBI Entrez Gene Database, 3217)

Genes (13):
BMP4, EGFR, HOXB5, HOXB6, HOXB7, IGF2BP3, MIR196A1, MIR196A2, MIR337, NEK2, PARP1, TP53, TUG1
